15896717-Table4
Homo sapiens, Harmonizome dataset GeneSigDB Published Gene Signatures

Study: PMID:15896717
Link: http://genesigdb.org/genesigdb/signaturedetail.jsp?signatureId=15896717-Table4
Set type: PubMedID
Association: gene-PubMedID associations by PubMedID of publication reporting gene signature
Measurement: association by data aggregation

Genes (7):
- TBK1 (TANK binding kinase 1)
- RELB (RELB proto-oncogene, NF-kB subunit)
- MAP4K4 (mitogen-activated protein kinase kinase kinase kinase 4)
- MAP3K8 (mitogen-activated protein kinase kinase kinase 8)
- NFKB2 (nuclear factor kappa B subunit 2)
- IKBKB (inhibitor of nuclear factor kappa B kinase subunit beta)
- NFKB1 (nuclear factor kappa B subunit 1)
